Organism: Schizosaccharomyces pombe
Source: PomBase single-locus phenotype annotations

Genes whose perturbation gives this phenotype (3):
- pfh1 (DNA repair and recombination protein): pfh1-m1 (amino_acid_mutation, Ectopic, microscopy) PMID:18725402
- ptc4 (mitochondrial serine/threonine protein phosphatase PP2C catalytic subunit Ptc4): ptc4-deltaN1-28 (partial_amino_acid_deletion, Not assayed or wild type, microscopy) PMID:22139357
- cdc17 (ATP-dependent DNA replication ligase Cdc17): cdc17-20-175 (partial_amino_acid_deletion, Not assayed or wild type, microscopy) PMID:14752051; cdc17-97-175 (partial_amino_acid_deletion, Not assayed or wild type, microscopy) PMID:14752051; cdc17-125-175 (partial_amino_acid_deletion, Not assayed or wild type, microscopy) PMID:14752051; 1 more

Phenotype: abolished protein localization to mitochondrion
A cell phenotype observed in the vegetative growth phase of the life cycle in which the localization of a protein to the mitochondrion does not occur.
Identifier: FYPO:0004337
Synonyms: abolished protein localisation to mitochondrion; protein localization to mitochondrion abolished; protein localization to mitochondrion abolished during vegetative growth
Parent terms: is a abolished protein localization during vegetative growth; is a abnormal protein localization to mitochondrion
